Gene list: Nucleoid
Species: Homo sapiens
Database: Harmonizome dataset COMPARTMENTS Curated Protein Localization Evidence Scores 2025
Description: The region of a virus, bacterial cell, mitochondrion or chloroplast to which the nucleic acid is confined. (Gene Ontology, GO_0009295)
Link: http://amigo.geneontology.org/amigo/term/GO:0009295
Set type: cellular component
Association: protein-cellular component associations by integrating evidence from manual literature curation
Measurement: association by literature curation

Genes (44):
- ELAC2 (elaC ribonuclease Z 2)
- GRSF1 (G-rich RNA sequence binding factor 1)
- HSD17B10 (hydroxysteroid 17-beta dehydrogenase 10)
- TRMT10C (tRNA methyltransferase 10C, mitochondrial RNase P subunit)
- POLK (DNA polymerase kappa)
- FASTKD2 (FASTK mitochondrial RNA regulator 2)
- DHX30 (DExH-box helicase 30)
- FASTKD5 (FASTK mitochondrial RNA regulator 5)
- SSBP1 (single stranded DNA binding protein 1)
- DDX28 (DEAD-box helicase 28)
- UQCC2 (ubiquinol-cytochrome c reductase complex assembly factor 2)
- PIF1 (PIF1 5'-to-3' DNA helicase)
- TFAM (transcription factor A, mitochondrial)
- TWNK (twinkle mtDNA helicase)
- TEFM (transcription elongation factor, mitochondrial)
- DNA2 (DNA replication helicase/nuclease 2)
- HSPA9 (heat shock protein family A (Hsp70) member 9)
- TERT (telomerase reverse transcriptase)
- TUFM (Tu translation elongation factor, mitochondrial)
- TOP1MT (DNA topoisomerase I mitochondrial)
- POLGARF (POLG alternative reading frame)
- ATP5F1B (ATP synthase F1 subunit beta)
- POLG2 (DNA polymerase gamma 2, accessory subunit)
- VDAC1 (voltage dependent anion channel 1)
- VDAC2 (voltage dependent anion channel 2)
- SLC25A5 (solute carrier family 25 member 5)
- LRRC59 (leucine rich repeat containing 59)
- HADHA (hydroxyacyl-CoA dehydrogenase trifunctional multienzyme complex subunit alpha)
- HADHB (hydroxyacyl-CoA dehydrogenase trifunctional multienzyme complex subunit beta)
- TFB2M (transcription factor B2, mitochondrial)
- POLDIP2 (DNA polymerase delta interacting protein 2)
- ACADVL (acyl-CoA dehydrogenase very long chain)
- CLPX (caseinolytic mitochondrial matrix peptidase chaperone subunit X)
- SHMT2 (serine hydroxymethyltransferase 2)
- LONP1 (lon peptidase 1, mitochondrial)
- PM20D1 (peptidase M20 domain containing 1)
- DBT (dihydrolipoamide branched chain transacylase E2)
- DNAJA3 (DnaJ heat shock protein family (Hsp40) member A3)
- POLRMT (RNA polymerase mitochondrial)
- MTERF2 (mitochondrial transcription termination factor 2)
- MTERF1 (mitochondrial transcription termination factor 1)
- TFB1M (transcription factor B1, mitochondrial)
- LRPPRC (leucine rich pentatricopeptide repeat containing)
- SUPV3L1 (Suv3 like RNA helicase)
